Organism: Danio rerio
Source: Alliance of Genome Resources curated wild-type expression
Aspect: zebrafish anatomy

Genes expressed here (75):
- alcama (activated leukocyte cell adhesion molecule a): (Pharyngula:Prim-25, RNA in situ) PMID:19107846; (Pharyngula:Prim-15, immunohistochemistry) PMID:23375584; 8 more
- alox12 (arachidonate 12-lipoxygenase): (Hatching:Long-pec, immunohistochemistry) PMID:22143766
- bmp2a (bone morphogenetic protein 2a): (Pharyngula:Prim-25, RNA in situ) PMID:16077092; (Pharyngula:Prim-15, RNA in situ) PMID:16077092; 1 more
- bmp2b (bone morphogenetic protein 2b): (Pharyngula:Prim-15, RNA in situ) PMID:16077092; (Pharyngula:High-pec, RNA in situ) PMID:23410941; 2 more
- bmp4 (bone morphogenetic protein 4): (Segmentation:26+ somites, RNA in situ) PMID:16077092; (Pharyngula:Prim-25, RNA in situ) PMID:16077092; 3 more
- bmp5 (bone morphogenetic protein 5): (Pharyngula:Prim-25, RNA in situ) PMID:16077092; (Segmentation:26+ somites, RNA in situ) PMID:16077092; 1 more
- bmper (BMP binding endothelial regulator): (Pharyngula:Prim-25, RNA in situ) PMID:39872065; (Pharyngula:Prim-25, RNA in situ) PMID:30341107; 1 more
- brpf1 (bromodomain and PHD finger containing, 1): (Hatching:Long-pec, RNA in situ) PMID:18469222
- col2a1a (collagen, type II, alpha 1a): (Larval:Protruding-mouth, RNA in situ) PMID:28686747
- cpt1a2b (carnitine palmitoyltransferase 1A2b): (Larval:Day 4, RNA in situ) PMID:41307307; (Larval:Protruding-mouth, RNA in situ) PMID:41307307
- cpt1b (carnitine palmitoyltransferase 1B (muscle)): (Larval:Day 4, RNA in situ) PMID:41307307
- cyp26a1 (cytochrome P450 family 26 subfamily A member 1): (Pharyngula:Prim-15, RNA in situ) PMID:24040141
- dkk1b (dickkopf WNT signaling pathway inhibitor 1b): (Pharyngula:Prim-5, RNA in situ) PMID:32623786
- dlx3b (distal-less homeobox 3b): (Pharyngula:Prim-5, RNA in situ) PMID:24915580
- dmrt2b (doublesex and mab-3 related transcription factor 2b): (Pharyngula:Prim-25, RNA in situ) PMID:30341107; (Segmentation:14-19 somites, RNA in situ) PMID:30341107; 3 more
- edn1 (endothelin 1): (Pharyngula:Prim-5, RNA in situ) PMID:24915580; (Segmentation:26+ somites, RNA in situ) PMID:24915580
- egr1 (early growth response 1): (Hatching:Long-pec, RNA in situ) PMID:23209659; (Larval:Day 5, RNA in situ) PMID:23209659; 2 more
- etv4 (ETS variant transcription factor 4): (Pharyngula:Prim-15, RNA in situ) PMID:27122171
- etv5b (ETS variant transcription factor 5b): (Hatching:Long-pec, RNA in situ) PMID:17011755
- fgf24 (fibroblast growth factor 24): (Hatching:Long-pec, RNA in situ) PMID:19562753
- fgf3 (fibroblast growth factor 3): (Pharyngula:Prim-15, RNA in situ) PMID:16077091; (Segmentation:14-19 somites, RNA in situ) PMID:25473832; 17 more
- fgf4 (fibroblast growth factor 4): (Hatching:Long-pec, RNA in situ) PMID:15355794
- fgf8a (fibroblast growth factor 8a): (Pharyngula:High-pec, RNA in situ) PMID:15355794
- fgfbp1b (fibroblast growth factor binding protein 1b): (Pharyngula:Prim-25, RNA in situ) PMID:29551495; (Hatching:Pec-fin, RNA in situ) PMID:29551495; 2 more
- fgfbp2b (fibroblast growth factor binding protein 2b): (Hatching:Long-pec, RNA in situ) PMID:29551495; (Pharyngula:Prim-25, RNA in situ) PMID:29551495; 1 more
- fgfr3 (fibroblast growth factor receptor 3): (Hatching:Long-pec, RNA in situ) PMID:32641982
- fgfrl1a (fibroblast growth factor receptor like 1a): (Hatching:Long-pec, RNA in situ) PMID:17011755; (Pharyngula:Prim-5, RNA in situ) PMID:17011755
- fgfrl1b (fibroblast growth factor receptor like 1b): (Pharyngula:Prim-25, RNA in situ) PMID:17011755; (Pharyngula:Prim-5, RNA in situ) PMID:17011755
- foxa1 (forkhead box A1): (Pharyngula:Prim-15, RNA in situ) PMID:10985854
- foxi1 (forkhead box i1): (Hatching:Long-pec, RNA in situ) PMID:16077092; (Segmentation:14-19 somites, RNA in situ) PMID:12702667; 2 more
- fras1 (Fraser extracellular matrix complex subunit 1): (Hatching:Long-pec, RNA in situ) PMID:20419147; (Larval:Protruding-mouth, RNA in situ) PMID:22782724
- frem2a (FRAS1 related extracellular matrix 2a): (Pharyngula:Prim-15, RNA in situ) PMID:18816440
- frem3 (Fras1 related extracellular matrix 3): (Hatching:Long-pec, RNA in situ) PMID:18816440; (Pharyngula:Prim-25, RNA in situ) PMID:18816440
- fsta (follistatin a): (Hatching:Long-pec, RNA in situ) PMID:23209659
- fzd8a (frizzled class receptor 8a): (Pharyngula:Prim-15, RNA in situ) PMID:23375584; (Pharyngula:Prim-5, RNA in situ) PMID:23375584
- gdf11 (growth differentiation factor 11): (Hatching:Long-pec, RNA in situ) PMID:18367159
- gdnfa (glial cell derived neurotrophic factor a): (Hatching:Long-pec, RNA in situ) PMID:14660438
- grhl3 (grainyhead like transcription factor 3): (Larval:Protruding-mouth, RNA in situ) PMID:24915580
- hand2 (heart and neural crest derivatives expressed 2): (Segmentation:20-25 somites, RNA in situ) PMID:22750409; (Pharyngula:Prim-5, RNA in situ) PMID:24915580
- hoxa3a (homeobox A3a): (Larval:Protruding-mouth, RNA in situ) PMID:20498049
- hoxb3a (homeobox B3a): (Larval:Protruding-mouth, RNA in situ) PMID:20498049
- irf6 (interferon regulatory factor 6): (Larval:Protruding-mouth, RNA in situ) PMID:19013452; (Pharyngula:Prim-25, RNA in situ) PMID:19013452; 1 more
- jag2b (jagged canonical Notch ligand 2b): (Pharyngula:Prim-25, RNA in situ) PMID:15830385; (Hatching:Long-pec, RNA in situ) PMID:15830385
- ncs1a (neuronal calcium sensor 1a): (Hatching:Pec-fin, RNA in situ) PMID:19320994; (Pharyngula:High-pec, RNA in situ) PMID:19320994; 5 more
- ndrg3a (ndrg family member 3a): (Pharyngula:Prim-5, RNA in situ) PMID:34665878
- nkx2-3 (NK2 homeobox 3): (Larval:Protruding-mouth, RNA in situ) PMID:22659140; (Pharyngula:High-pec, RNA in situ) PMID:16921498; 22 more
- nkx2-5 (NK2 homeobox 5): (Pharyngula:Prim-5, RNA in situ) PMID:17681136; (Pharyngula:Prim-15, RNA in situ) PMID:23375584
- pax1a (paired box 1a): (Segmentation:14-19 somites, RNA in situ) PMID:32061871; (Larval:Day 4, RNA in situ) PMID:32061871; 1 more
- pax1b (paired box 1b): (Larval:Protruding-mouth, RNA in situ) PMID:32061871; (Pharyngula:Prim-5, RNA in situ) PMID:24463529; 4 more
- pax2a (paired box 2a): (Pharyngula:Prim-5, RNA in situ) PMID:20146251
- pax9 (paired box 9): (Hatching:Long-pec, RNA in situ) PMID:18469222; (Pharyngula:Prim-25, RNA in situ) PMID:33256983
- pdgfaa (platelet-derived growth factor alpha polypeptide a): (Pharyngula:Prim-5, RNA in situ) PMID:27122171
- pdgfab (platelet-derived growth factor alpha polypeptide b): (Pharyngula:Prim-5, RNA in situ) PMID:27122171
- pld1a (phospholipase D1a): (Hatching:Long-pec, RNA in situ) PMID:19389349
- prdm1a (PR domain containing 1a, with ZNF domain): (Hatching:Long-pec, RNA in situ) PMID:19777590; (Pharyngula:High-pec, RNA in situ) PMID:19777590
- ptch2 (patched 2): (Larval:Protruding-mouth, RNA in situ) PMID:28686747
- rmrp: (Hatching:Long-pec, RNA in situ) PMID:31237961
- runx3 (RUNX family transcription factor 3): (Pharyngula:Prim-15, RNA in situ) PMID:17013873; (Pharyngula:Prim-25, RNA in situ) PMID:17013873; 3 more
- smoc2 (SPARC related modular calcium binding 2): (Larval:Protruding-mouth, RNA in situ) PMID:22152679; (Hatching:Long-pec, RNA in situ) PMID:23559552; 1 more
- sox3 (SRY-box transcription factor 3): (Pharyngula:Prim-5, RNA in situ) PMID:17222818
- sox9a (SRY-box transcription factor 9a): (Pharyngula:Prim-5, RNA in situ) PMID:19488987
- sox9b (SRY-box transcription factor 9b): (Hatching:Long-pec, RNA in situ) PMID:23209659
- tbx1 (T-box transcription factor 1): (Hatching:Long-pec, RNA in situ) PMID:24130849; (Segmentation:20-25 somites, RNA in situ) PMID:23533583; 3 more
- tbx2a (T-box transcription factor 2a): (Hatching:Long-pec, RNA in situ) PMID:24130849
- tp63 (tumor protein p63): (Hatching:Long-pec, immunohistochemistry) PMID:18469222
- tp73 (tumor protein p73): (Pharyngula:Prim-5, RNA in situ) PMID:14659876; (Pharyngula:Prim-25, RNA in situ) PMID:14659876
- ube2ib (ubiquitin-conjugating enzyme E2Ib): (Larval:Day 4, RNA in situ) PMID:17035631; (Pharyngula:Prim-25, RNA in situ) PMID:17035631
- vgll2a (vestigial-like family member 2a): (Pharyngula:Prim-15, RNA in situ) PMID:21741961; (Pharyngula:Prim-25, RNA in situ) PMID:21741961; 2 more
- vgll4a (vestigial-like family member 4a): (Hatching:Long-pec, RNA in situ) PMID:29454044; (Pharyngula:Prim-25, RNA in situ) PMID:29454044
- vgll4b (vestigial-like family member 4b): (Hatching:Long-pec, RNA in situ) PMID:29454044; (Larval:Protruding-mouth, RNA in situ) PMID:29454044
- vgll4l (vestigial like 4 like): (Larval:Protruding-mouth, RNA in situ) PMID:29454044; (Pharyngula:Prim-25, RNA in situ) PMID:29454044; 3 more
- vps4b (vacuolar protein sorting 4 homolog B): (Larval:Day 4, RNA in situ) PMID:27247351; (Larval:Protruding-mouth, RNA in situ) PMID:27247351; 2 more
- vwa1 (von Willebrand factor A domain containing 1): (Hatching:Long-pec, RNA in situ) PMID:33015062; (Larval:Protruding-mouth, RNA in situ) PMID:33015062
- wnt11 (wingless-type MMTV integration site family, member 11): (Pharyngula:Prim-5, RNA in situ) PMID:23375584
- wnt4 (wingless-type MMTV integration site family, member 4): (Pharyngula:Prim-15, RNA in situ) PMID:23375584; (Pharyngula:Prim-5, RNA in situ) PMID:23375584

Further genes annotated to more specific terms (11):
col14a1a, dlx2a, gata3, gcm2, hoxa2b, hoxb2a, irx7, nkx2.7, nkx3-2, pax8, shha

Structure: pharyngeal pouch
Outpocketings of pharyngeal endoderm that interdigitate with the neural crest derived pharyngeal arches. The pouches later fuse with the surface ectoderm to form the gill slits.
Identifier: ZFA:0001106
Synonyms: pharyngeal pouches
Parent terms: is a anatomical entity; is a multi-tissue structure; part of pharynx; part of pharyngeal arch
Child terms with annotated genes: pharyngeal pouch 1 (13); pharyngeal pouches 2-6 (21)
